NACC2 (NACC family member 2)
Homo sapiens, ChEA3 tissue library, muscle

Content: genes co-expressed with the factor in samples of this tissue

Co-expressed genes (300):
TLN1, QRFP, DNAJC5, FBXL9P, CAVIN1, SPRYD3, MTCL1, PIP5K1C, PLPPR2, DGKQ, SNPH, CNTNAP3P2, RAB11FIP5, CHPF2, CPT1A, AP2A1, APC2, TMEM184B, ACTL10, TMEM185B, PIEZO1, PLXNB3, PRKCA, HSPG2, CLSTN1,
GS1-124K5.10, LRP10, FLNA, OSBPL5, TEKTIP1, USP35, SLC35C1, SHB, HEG1, WDR1, AP5B1, EHD2, SLC38A10, PLOD1, PNPLA6, SMPD1, ADAM15, TSPO, TCIRG1, PLBD2, B4GALT7, CNTNAP1, MFSD12, TSSK5P, VOPP1,
PCDHGB5, RNH1, MYO9B, C11orf24, SIDT2, ABL1, SLC38A12, BCL2L2, HPS6, LRRC8A, GAS2L1, GNA11, PCNX3, XYLT1, FURIN, CSRP1, CACNG7, ALG12, CTIF, NFASC, PTGS1, SPHK1, SKIC2, MOB3A, ENG,
PXDC1, SLFNL1, ARPC1B, MYO1C, MOGS, ECE1, BACE1, NPY4R, ZFP41, SLC26A1, NUDT18, MXD4, AXL, IFNWP19, PAPSS2, CD151, SLC35B2, IMPDH1, MMP14, RP11-152F13.13, AFAP1, SEL1L3, SLC10A3, CAPN1, EXT2,
CCN2, ITGB3, TMEM256-PLSCR3, VASN, C1QTNF1, SLC1A1, NTSR1, CANT1, GPR150, TGFB1I1, CORO1C, RPS6KA4, NACC1, BCL9L, TECPR2, GALNT2, PCSK7, TRAF3, SDF4, KCTD11, GALNS, SPRN, TXNDC5, ABHD15, CLCF1,
TOR4A, TK2, PLXNA3, PPP1R12C, STXBP1, GALNT10, SLC52A2, ARSA, IL4R, MICAL2, RHOG, ZBTB4, CTTN, PVR, TAPBP, INTS5, RRAS, TXNDC11, NPDC1, ZYX, RP11-822E23.6, PLOD3, LZTR1, TMEM115, PTGIR,
TICAM1, MYLK, ABCC1, ARSB, CYB5R3, HCG4, MAN2B2, SNX33, MGAT1, RBCK1, CEP170B, ERGIC1, GJD3, AC093162.5, GPR176, SBNO2, CTDP1, SHC3, ACOX3, KIF3B, SLC39A13, B4GALT1, SH3RF1, FNBP1, SYDE1,
MMP17, ZDHHC8, P3H3, HHIPL1, SCARF2, TPRA1, HS1BP3, DNAAF8, NPY4R2, SACK1G, SMG6, CERCAM, TRAM2, FAM43A, GNA12, RAB43, MBOAT7, TPBG, JOSD2, FOXC2, TRIM3, MAFK, PLEKHM1, ANO10, SPOCD1,
MAP1S, TRMT61A, RP11-456N14.6, CPLANE2, NCLN, B3GNT9, DCTN1, DOK1, CKAP4, PKD1, NOMO2, MARCHF4, DCDC2B, ARSJ, IRAG1, LDLRAP1, ATOSB, VASP, ABCB8, PI4K2A, SEC14L2, CDR2L, FOXL1, LOXL2, CHPF,
CDC42BPB, SPHK2, SNX19, RIN1, OSCAR, MYADM, ASPHD1, SRXN1, ORMDL3, TRADD, TMEM44, P4HB, TNFRSF1A, ZNF324, TTC7A, LOX, NAGLU, TSPAN4, SEC16A, TRPV4, CNTNAP3, TGFB1, TM9SF1, MROH1, SRPX,
RAB3B, PIGG, OSMR, SPSB1, FBLIM1, NOL6, XPO6, ADAMTS2, PTPRJ, PML, TP53TG5, RIN3, INF2, KLHL36, RIPK1, POFUT2, ANKRD52, TMEM250, MVP, CDH6, CRIM1, LAMP1, SLC17A9, BET1L, ASL,
GPAA1, NPR2, NPAS2, LAMC1, CDC42EP4, EXT1, C11orf91, MGRN1, ITGB5, LMF1, GNAI2, ZC3H7B, MYO10, CCIN, MNT, PPP2R5B, EMILIN1, TATDN2, CTSZ, SURF4, LMF2, C2CD2, SKI, LTBR, ACTN1
